Gene list: GOBP_LYMPHOCYTE_MEDIATED_IMMUNITY
Species: Mus musculus
Database: MSigDB 2026.2.Mm, GO biological process
Description: lymphocyte mediated immunity
Exact source: GO:0002449

Members (431):
Klrk1, Irf7, Ighv1-54, Mlh1, Ighv5-4, Cd19, Ctsh, Btk, Sectm1a, Ap1g1, Msh6, Ighv1-75, Ighv16-1, Cd55b, Cd70, Susd4, Slfn2, Calhm6, Ighv1-4, Ptpn6, Il27ra, Iglc1, Kdm5d, Rab27a, Mir181b-2,
Traf6, Ighv1-56, Serpinb9e, Ighv8-5, Ighv5-12, Rsad2, Emp2, Klri1, Ighv1-23, Il18rap, Supt6, Tnfsf13, Prkaa1, H2-K1, Ifng, Ighv11-1, Mr1, Ighv3-5, Cd226, Ufl1, Paxip1, Serpinb9f, Rnf168, Cd80, Sanbr,
Ulbp1, Ighv1-53, Cd74, Fcer2a, Ighv2-5, Ighv1-55, Ighv1-31, Il12b, Grb2, Fbxo38, H2-M1, Myd88, Ighv1-66, Plekhm2, Ceacam1, Cd81, Nod2, Tnfrsf1b, Klrb1f, Tnf, Ighv1-76, Card9, Xcl1, Hmgb1, Ung,
Ighv6-3, H2-M9, Crtam, Nfkbiz, Nckap1l, Ebag9, Fas, C1qa, Aplf, H2-T3, Il18r1, Nkg7, Was, Kctd9, Pdcd1, Lig4, Ighv1-15, Batf, Cd2, Stat6, Fcgr1, Myo1g, Bid, Ephb6, Ighv13-2,
H2-DMa, Cd46, Ighv1-50, H2-T24, Sectm1b, Pirb, Arrb2, Icosl, Trpm4, Ighv9-1, H2-M11, Snap23, C3, Jag1, Kmt5b, Pik3cb, Il21, Clnk, Exo1, H2-Q7, Ighv1-43, Ighg3, Il18, Pms2, Klrd1,
Cd160, Shld1, Mad2l2, Vsir, Arid5a, Hc, Pcyt1a, Ighv8-6, Tigit, Kif5b, Ighv1-81, Kmt5c, Fadd, Il23a, Nmu, Bcl6, Ighv8-11, Pik3c3, Hpx, Ighv3-8, Ighv14-3, Lyst, C1s1, Ighv5-6, Ighv5-16,
Hprt1, Ighv6-7, Fzd5, Serpinb9d, Slamf1, Mapk3, Ahr, Aicda, Serpinb9c, Raet1d, Ighg2b, Vav1, Zp3, Slc22a13, Fcrlb, Parp3, Ighg2c, C4bp, Ighv1-72, Exosc3, Traf2, Clec12b, Raet1e, Il2, Csf2rb2,
Crk, Btla, Il20rb, Prkcz, Il6, Ighv1-5, Cd1d1, Gimap3, Tyrobp, Ighv1-42, Pik3r1, Ighv1-39, Ighv1-58, Cd8a, Il9r, Cd40lg, Nectin4, Stat5b, Nbn, Pvr, AI182371, Prdx1, Zp3r, H2-Q6, Gzmc,
C4a, H2-D1, Cd28, Igha, Lgals9, Rftn1, H60c, Ighv8-12, Klrb1b, Msh2, Mir181b-1, Csf2rb, Ighv1-80, Ighv10-3, Icam1, Ighv6-6, Stxbp2, Ighv1-26, C2, Ighv6-4, Ighv1-61, Klrc3, Dusp22, Cadm1, Ighv8-8,
C1qc, Ywhag, Tbx21, Ighv3-1, Ighd, Klhl22, Ighv1-85, Gfus, Swap70, Treml4, Rasgrp4, Zbtb1, Il2rb, Ighv1-84, Shld3, Spn, Klrb1, Ighv3-6, 4930438A08Rik, Ercc1, Bcl10, Ifnb1, Foxp3, Il4ra, Iglc2,
Hmces, C1s2, C4b, C1rb, Ighv9-3, Ighv1-22, Coro1a, Cd55, Tgfb1, Stx7, Cd40, Gzmm, Iglc3, C1ra, Xrcc4, Havcr2, Ighv1-12, Ighv5-17, Ighv1-67, Ighv12-3, Il1r1, Trex1, Ighv2-6, Ighe, Klrc1,
Hcst, Gimap5, Ighv4-1, Cr1l, Cebpg, Il13ra2, Ighv2-9, Tap2, H60b, Ighv10-1, P2rx7, B2m, Exosc6, Tfrc, Ighv1-64, Ighv2-2, Ighv1-11, Cyrib, Ighv14-4, Cd96, Fcmr, Gfer, Klri2, Sh2d1b1, Slamf6,
Sh2d1a, Ighv11-2, Ighv9-4, Vamp8, Ccr6, Prkcd, Igf2, Ighv2-9-1, Ighv1-24, H2-M2, H2-M10.1, Ighv9-2, Inpp5d, Fcer1g, Ighv1-7, Lta, Lamp1, Azgp1, Il4, Rnf8, Gm42742, Cd7, Ighv8-13, Ppp3cb, Ptprc,
Serpinb9b, Rnf19b, Clec2d, Cfh, H2-M3, Lep, Ighv1-62-3, Tcirg1, Foxj1, Ighv14-2, Ighv2-3, Ighv2-4, Stx11, Unc13d, Ager, Ighv1-16, Ighv1-78, 6030468B19Rik, Ighg1, Il1b, Trem2, Ighv8-9, Stat5a, Hfe, Nlrp3,
Ndfip1, Ighv1-77, Il9, Il12a, Dennd1b, Rasgrp1, H2-T23, Hspa8, Arl8b, Prf1, Fcgr3, Il4i1, Ighv1-34, Ighv2-7, Nmur1, Serpinb9g, Map3k7, Lao1, Smad7, Ighv14-1, Lag3, Klrb1c, Muc4, Serpinb9h, Ighv1-47,
Ighm, Gzmb, Cd274, Atad5, Pik3r6, Ighv3-3, C1qb, Trp53bp1, Bcl3, Gata3, Malt1, Ighv1-63, Arg1, Aire, Serpinb9, Cr2, Traf3ip2, Clec4g, Ccr2, Cd24a, Sh2d1b2, Ripk3, Usp5, Fcgr2b, Tnfrsf14,
Rif1, Klrc2, Clcf1, Klre1, Sash3, Ighv8-4, Crp, Fut7, Tnfsf4, Nectin2, Ighv3-4, Slc15a4, Fcer1a, Hspd1, Ighv2-6-8, Il7r, Nsd2, Ighv8-2, Ighv5-9, Ighv6-5, Igll1, H2-Q10, Klrb1a, Shld2, Ighv1-82,
Dpp4, Ctsc, Tap1, Fcgr4, Ighv5-12-4, Pnp
